GO term: skeletal muscle satellite cell migration
Species: Rattus norvegicus
Database: Gene Ontology annotations
Description: The orderly movement of a skeletal muscle satellite cell from one site to another. Migration of these cells is a key step in the process of growth and repair of skeletal muscle cells.
Identifier: GO:1902766
Parent terms: is a cell migration
Aspect: biological process
Evidence codes: ISS sequence or structural similarity

Genes annotated directly (1):
- Rhoa (ras homolog family member A): involved in, ISS
